microRNA set: UUGCCCU
Species: Mus musculus
Database: miEAA, miRBase Seed family mature

microRNAs (1):
- mmu-miR-7660-5p
